Organism: Rattus norvegicus
Source: Rat Genome Database, Mammalian Phenotype annotations

Genes whose perturbation gives this phenotype (1):
- Adamts13 (ADAM metallopeptidase with thrombospondin type 1 motif, 13): PMID:41915891

Phenotype: increased circulating lactate level
greater amount of lactate in the blood which is produced from pyruvate by lactate dehydrogenase
Identifier: MP:0013405
Parent terms: is a abnormal circulating lactate level
